H3K4me3_fibroblast of pedal digit skin_hg19_1
Homo sapiens, Harmonizome dataset ENCODE Histone Modification Site Profiles

Set type: histone modification site profile
Association: gene-histone modification site profile associations by modification of histone near gene in cell line
Measurement: histone DNA-binding by ChIP-seq

Genes (2162):
AKT2 ARFGEF2 AUH BCAT2 BORCS6 AGPAT2 ANKLE2 CDH6 CDC27 AKNA CENPP ADA BLMH CBY1 ADCK2 ADHFE1 BPGM ASF1B ARHGAP29 BMPR2 APOBEC3D CDK8 TOP6BL AASDHPPT ACSL1
ATF7IP ATP6V1A ADAM9 ALS2 ALKBH2 CEBPA ARHGAP5-AS1 BRCC3 WDCP CALB2 C5orf22 DMAC2 BLOC1S3 CARD19 CCDC82 ARF6 CAMK4 BMP1 EPCIP-AS1 ACO1 ATF7 FMC1 AP3S1 ATP5PB CENPV
C21orf58 DIPK2A ATP8A1 AIDA ALAS1 C17orf58 RIOX1 ARAP3 AURKAIP1 AFAP1 BBX ANXA4 GRK2 AXDND1 ARID4A BRD1 AK2 ATP5MC3 AFF4 AREL1 PRXL2C AOPEP ANAPC1 ADCY3 PGCKA1
ALK C3orf36 CD164 CALHM2 CCDC117 C14orf93 BEGAIN AP1B1 CBLL1 DEUP1 ACYP1 BZW1 ANKMY2 AGFG1 ATP5F1D ANKIB1 CYBC1 CELF6 HOATZ ASPHD2 C18orf32 ANKHD1-EIF4EBP3 BHLHA15 CARS1 C6orf141
CFAP20DC BTBD9 AKT1S1 AFTPH AP2M1 ATP6V0B ARHGEF25 ALDH4A1 CCP110 CD38 BRAT1 CCDC88A BRD9 CAB39L ATP10A CANX ADPRM ARVCF BABAM2 CCNYL1 AP1S1 CCDC39 AGPAT4 CAMK2B APOL2
AP4M1 PIERCE1 ATG14 CDAN1 AOX1 CZIB BUB3 CCDC8 ABT1 AGBL3 ARFGAP1 C20orf144 ANKS3 AP3M1 DNAI7 CEND1 APCDD1L CDADC1 CDHR2 MAIP1 PEAK3 ADAP1 ATP5MF ALKBH4 SPACA9
ALKBH6 AMFR ATP5MC1 LINC02693 CAMK2N1 CBY3 CCDC18 CDCA7 CACNA1G CABIN1 CENPU AHCTF1 BMP8A COQ8A BEND3 ACTR1A BOD1L1 ABLIM1 C11ORF48 ADAM17 APP B3GNT9 CCNO CATSPERD C2CD5
ARHGEF5 ATP7A ANO4 ATXN2L BMP8B CCDC83 CCDC142 BAALC BRMS1 CCSAP ANKRD26 AMER1 CEP290 ACADM ABHD3 AMD1 ATF6 BORCS7 C1orf52 CCDC124 APBB1IP ALAD AKR1C1 AXIN1 ASCC3
ANKRD11 BLOC1S4 ATP5ME CACFD1 CEBPB ARID1B CCDC14 ASTN1 BAHD1 CALD1 CCDC24 ATP6V1H C11orf96 LINC02897 ARRDC1-AS1 BRCA2 ANKRA2 BTBD3 ADGRL2 BCL2L10 BLCAP BAX C15orf40 CCZ1B BMS1
CDA TLE5 ANK2 ARHGAP10 CD276 ARRB2 ATP13A2 FNDC11 C22orf46P SNHG28 CCDC87 ARFGEF3 CCDC140 CDC45 C1QTNF2 ADPRS ALDH16A1 AJAP1 ASCL1 BCAN ACER2 CAPS ARMCX1 CDC42EP5 C9orf163
AMMECR1L CDCA8 ATG4D ANKRD28 AEBP1 MAPDA AMZ2P1 CCDC57 ATAD3B C1orf56 ACAP2 ASXL3 BAZ2B AKR1A1 APPBP2 WASHC3 ASPM BIVM ANXA2 CD55 CELSR1 ALCAM CASP8 CACNB2 ATOH1
ATP1B1 CFAP410 HAPSTR1 ATF6B ARMH1 AR CDC42SE2 BMERB1 B3GALT4 ILRUN BPHL CDC5L NCBP3 BTBD10 C1GALT1 CADM2 CCNDBP1 ASS1 CDC42BPB SPINDOC ACP1 CASP4 ASGR1 ADNP2 AGBL4
BBS5 ACAT1 BIRC6 CD14 ASB7 C17orf107 BAG5 ARL4D AJM1 BMP2 CFAP77 CDKN2A ARL3 ACSS3 ARHGAP40 C11orf24 ADAT3 C1QTNF6 BNC1 CEP112 AK3 CCDC185 ACAT2 AMBRA1 BHLHA9
AKAP8 ANKRD18DP CCNI2 ACTC1 CEP170 PAK6-AS1 CEP126 BLOC1S6 ARL14EP APOA5 CALCB CACTIN-AS1 ABCA2 CAMKK2 CDC42 ATXN7L2 CD81 BIN3 ATP8B2 C2orf69 RTRAF ARFGAP2 ODAD2 ANO8 CDT1
ALKBH3 BSN FSAF1 BIRC5 ADCY8 ALG2 CDKN2B ANKRD63 ARPC5 ARHGAP11A BEX1 SHFL AGPAT5 ANTXR2 ATP1A1 GRK3 ABCD4 CCND2 ABCC6P2 BANF1 C3orf70 ANTXR1 CD47 ANKRD9 APPL2
CARNS1 APOBEC3G ACTR3B AGO3 C1R BAK1 ACY1 CA5B ATPAF1 BMP2K ARHGEF7 CFAP65 BIRC2 CDK16 CBR3 ARL15 AUTS2 ANKRD20A2P ANKRD18A ARIH2OS B4GALNT4 ADCY6 ANKRD42 ACAD8 BTN2A1
BCS1L CCNG1 ASTE1 CDC37 CFAP97D1 BTN1A1 ANKRD36 ARMC2 ADM CALM3 BLVRB ATXN1 ARNT DEPP1 CCDC167 ALKBH8 CECR7 CD1D AGO2 BID ATP6V0CP3 C1orf216 AKAP13 CCDC134 S1PR3
CALCOCO2 BPTF SNHG32 BCRP2 ANKH ACTR2 CENPBD1P CCDC146 ACKR4 ABHD15 CCDC180 CDK13 AJUBA APCDD1 AK9 BMAL2 ANGPTL5 CBFB ATAD1 AXL ATP8B1 CCDC80 BRIP1 AKT1 ARHGEF3
ASB16 CDIP1 ARPIN-AP3S2 BBS10 CDKL3 ABCA6 LINC02875 RUSF1 AK4 CCAR1 C3orf80 AKAP7 ODAD1 CEBPG ADAMTSL4 ATP10D CCNT1 APOOL ACSS1 CEP19 ATP6V0A1 BECN1 C6orf132 BAALC-AS2 BCOR
ZNG1B CAAP1 C11orf65 CADPS2 C1S ASAH1 ARFRP1 ODAD3 ADGRA3 BCLAF1 AKT3 BNIP1 AREG CDR2 REX1BD ACAP3 ADCK5 ADAR GATD3 ARHGEF37 ADRA2A C8G CDKN1A AAMP KNL1
AS3MT CBX2 CDIPT CDHR1 ANKRD13D ARPC3 BHLHE41 C1D CAPN7 ANKRD10 ARHGEF2 CCNE1 ANXA3 HDHD5-AS1 ABCC4 C3orf52 C10orf67 AP2A1 CCDC13 AIG1 BTBD8 ADAMTS4 CCDC121 ATXN7 AKR7A2
CRYBG1 ARPC1B ARIH1 ACTL10 ADSS2 BCKDHB CDC34 AAMDC C2orf76 ADRB1 BRD7 ARL6IP5 CCDC144BP CCDC68 ARAP2 AQP5 CCDC93 C19orf48P CCDC42 AIFM2 ANOS1 MTRFR B9D2 ARV1 ARL2
TEDC2 APBB1 CARNMT1 CDK5R1 LINC01621 ANKRD20A3P CBLB ARRDC2 ASPHD1 ADGRG2 C2CD2L ABCD2 CAPZA1 ANKS6 ASB3 BHLHE40 CDCA3 APC ANGEL1 ARL6 AMPD3 BAMBI ANKRD50 AP2A2 CEP15
BBS7 AHI1 CAPNS1 ANKRD30BL B4GALT7 ABHD14B BLZF1 C8orf48 BTBD7 CAMTA1 CAHM ABHD5 B3GNT1 BCL2L1 AURKB BCL2L13 ABCF3 CD59 CAPN2 CAT CAST AURKA CD2AP ACTG1 CAMK1D
BLOC1S5-TXNDC5 CDS1 ARHGEF40 ATP6V1G1 ADSS1 BMS1P1 APBB2 ADAMTS3 ABL1 CADM1 CDC42EP2 ADISSP CENPH ATOH7 ASIC1 CCDC184 BTRC ACP2 C3orf38 CACUL1 ARPC4-TTLL3 ASNSD1 ARC C12orf60 BDKRB1
ATP6V0C CCDC50 ANKRD24 BARX2 ARID3B ARID5B ANKRD6 AKAP1 CD2BP2 CBR4 ASH1L BRINP1 TRIR ACY3 CAPZA2 BTBD19 BSCL2 ARL6IP6 MTNAP1 ANKRD53 CDYL2 AMN1 ASB6 ARPP19 CFAP161
AP2S1 ACYP2 AQR AIFM3 BBLN CCNA1 ARMC1 DOCK8-AS1 BBS1 BAG2 APRT CACYBP ADGRL1 CFAP299 CDC73 CDK11B CCDC85C CA7 ATP6V1D ADRA2C CFAP210 SAMTOR ANK3 ATP6V0A2 CIMIP6
CCDC106 ABCB6 SMIM29 NICOL1 ARF3 CDK11A BRME1 ASXL2 CEMIP CATSPERG C9orf50 BATF3 BCO1 CDCA4 SGF29 ARL2BP BAP1 CCDC71L ALDH2 ANKRD16 APOM VSIR ABHD14A AZIN2 ABCD3
C20orf96 ABTB3 BAZ1B CAMK1G ADAMTS1 CEP131 CDC42BPA ADGRD2 ACADS CCDC174 ALDH9A1 ADCK1 COXFA4L3 ANKRD34A C6orf52 ABCC1 ATR ATP6V0E2 ALG8 CDC42EP4 BLOC1S5 ARHGAP18 ANAPC13 DMAC2L ATF1
ATXN10 AFG3L1P ARL13B C5orf34 ARL6IP1 AGPAT3 CDC40 CA14 BARX1 BTC ARMCX2 ODR4 ACP5 C5orf15 CCL2 ARID2 ALDH3B1 CAPN1 CARD10 ACVR2B CCNJ CCNG2 CACNB4 ANKFY1 C5orf24
ALDH5A1 TMEM267 ANKRD30B CCND1 AKR1B10 CCDC7 AGA BEST4 ARHGAP33 AGBL5 C6orf120 B4GALT6 BOK C14orf132 CARF CD200 ABCB7 CBLN3 ZNG1A BSPRY ATP1A3 CAND2 ARF5 CCDC77 MACIR
ACTR3 BRAP ARID3C CCDC169-SOHLH2 AKTIP AHSA2P AGMAT APEX2 ANKMY1 ARK2N ADCY2 C12orf56 CDKN2B-AS1 CBLN2 ACSL3 ANO6 MICOS13 AGTR1 C2orf68 C2CD4B CADPS GET3 ACBD5 ATP2A3 ALG9
CAMK2D B4GALT3 ATG2A AMPD2 BLOC1S1-RDH5 CDK5R2 CCDC107 ABCA1 ARPC1A CCT7 ARPC4 CCDC97 CENPT STUM CDK17 BTBD6 ARSK BTG4 ADCY1 INTS13 ARG2 ADH5 CFAP206 AKAP8L LY6S-AS1
CCDC138 AIMP2 ADAMTS10 ATP5PF ARL10 ATAD2 ABHD14A-ACY1 ASAP2 CCDC62 ATP7B ARMC10 BCKDK ATPAF2 CALCOCO1 PHAF1 BRINP2 CCDC175 ATF5 ANKRD33B AARD CASP6 BCCIP ACSF2 AP3S2 AFG3L2
ARHGDIG ASB8 AGAP1 AIMP1 SPRING1 AP5M1 CABCOCO1 BCAS4 TRAPPC14 BRF1 AGK ALG3 LTAP1 CDC20 NKAPD1 MISO1 ADORA1 BACC1 CDC25C CCRL2 CCDC144CP C12orf42 C1orf35 ABHD10 BTF3
CCT6A3P ARHGEF12 CD9 BAZ2A ARHGEF11 ATRNL1 ANXA1 CC2D2A C1orf50 ABHD2 C15orf61 ARHGAP1 ADAMTS2 C1orf115 BUD13 ACOT7 C1orf174 ADD3 CDC42SE1 BNIP3 ADRA1A ABCC3 AAR2 C1QBP ABHD17C
BCL11B ACAD9 BRSK2 CD34 ATP6V1B2 GPRASP3 BLOC1S2 ANKRD18B ANKZF1 BCAR3 ARMC3 INAVA CCDC102A CDH3 LINC02908 ATP9A ATP11B ARSJ ANAPC4 AUP1 CCNT2 BEND5 AVPI1 C21orf91-OT1 ARHGEF17
ADPRH ACE ABCF2 HROB CEP170B ADAMTS20 ARSB C11orf91 APH1B C9orf72 ARHGAP5 C2CD4A ACSL6 CCDC63 ATP2A1 C3orf18 TIMM29 ANAPC16 CLBA1 ABCE1 ATP1A1-AS1 BTF3L4 APIP CDK19 B3GALT2
APOBEC3C MIR646HG ALMS1 BCL2L12 CASP3 ANKRD49 ACTRT3 ATG13 ASCC2 ATAD2B C8orf34 ARNT2 CENPA ANKRD26P3 CCND3 BMP4 ABCB10 BRPF1 ARPC5L ANKRD44 ANO2 ADGRB2 ATOH8 ATG4C BCAS3
ATP8B3 BDNF DNAAF8 C12orf57 ARCN1 ANKEF1 ARL8A CCDC71 CSTPP1 C8orf44-SGK3 ATL1 ACSF3 CA13 AP4S1 ACER3 STMP1 SLIRP-OT1 RTL10 CCDC137 CFAP263 ANKRD54 APLP2 CCDC159 ZFTA VPS50
ANGEL2 CCT3 METTL26 ACAN AGTPBP1 APTX CFAP68 ASPH CCDC25 ANKRD13C ANKLE1 ABI1 ANKRD20A1 ADRB2 ASPN C19orf12 ABCB8 CCNI BTBD1 VXN C1QTNF1 B3GNT8 CAPRIN2 ATP6V1G2 BRIX1
B3GLCT ARF4 BSG CDC6 TMEM250 ACAD11 CDO1 BEX5 ANKRD40 BIN1 ARRDC4 CD151 C1QL1 CDKAL1 CALR3 BBS12 ANGPT2 ATF7IP2 FAM174C AANAT APOE BBS4 ART5 CDC14B YWHAH-AS1
ANAPC11 AASS PEX39 CDH2 AKR1E2 ACIN1 CASP9 AP1AR AP2B1 ABLIM2 APLN BDP1 ACSS2 BACE1 ATAD5 BNIP2 ARL16 ACVR1B CDK6 BTG2 ALPL CCDC43 CAP1 CDCP1 CACHD1
CENPM B3GNT7 AEBP2 ARPC2 ALG11 BIK BCAS2 CENPW CCDC61 CCDC148 ABCB4 ACADSB FERRY3 AGRN ARFGEF1 ASAH2B AGO4 CFAP73 ARHGAP11B APLF APOC1P1 CALU CD70 CCAR2 BLM
CCDC157 ANO1 ANXA7 ALDH1L1 ANXA11 CDC37L1 CBL SPOUT1 BRCA1 BMS1P4 CBX5 CDK4 CACNB1 CEP192 C1GALT1C1 CELF4 C10orf88 CIMIP5 ARID5A AMN CCDC47 RPP38-DT CFAP300 CASKIN1 C2orf42
C17orf75 CDK5RAP3 CAMSAP1 ARMCX3 ACAD10 CC2D1B CCDC90B CACTIN AMOT CCNH TMEM266 ATP13A1 ANKRD36B ACD CCNL2 BRD8 CD82 ARMCX4 NAXD CEP120 CDK5 AP3M2 ADAMTS12 C7orf57 CDK12
CDH4 BRWD3 CCDC160 CDK1 ACVR2A BMI1 BEST1 PKD1L1-AS1 ARMC7 BICC1 FAAP100 EPOP PCOTH AVPR2 CEP152 CDKL1 BNC2 CAMLG CDR2L CHLSN AP3D1 ARL5C ABTB2 C2CD2 CELF5
CENPS-CORT B3GALT5-AS1 AKIP1 ASTN2 BRMS1L ALYREF GON7 ARSD ATP1B2 B4GALT2 ARMH3 RBIS C9orf78 C14orf39 ATG4A BOD1 CDC25A CAND1 AP1G2 CCDC28B CEP295 CARD9 SHLD1 C8orf76 ANKRD17
ALKBH1 CCT6B ARHGEF1 ATRX POLR1G CAPG C18ORF21 CAMK2N2 CCDC66 C8orf82 ACVR1 ANG ALG10 ACBD3 CDK2AP2 BSDC1 CENPE C21orf91 C1orf94 CDKL5 CCM2 AMACR B4GALNT3 APOC1 TRMO
AHSA1 CACNG4 ABHD8 ATMIN AP3B2 AASDH AZI2 APOL6 ATP1B3 BRI3 CCDC136 ANKRD34C BTN2A3P BCL2L2-PABPN1 CCDC78 CD320 CCNB1IP1 C1orf21 ATP5MJ AK5 ADAT1 C6orf62 C1orf220 C12orf75 CPLANE1
CCDC122 CCNL1 CD99L2 CASC3 BCL7C BRWD1 C19orf73 BEND6 BTG3 BBC3 CEP350 ALG1 BTD ACVR1C C19orf44 ACVRL1 APBB3 BOLA1 LINC03042 CDH24 VMA22 BRK1 CCR10 ATP6V0E1 TWNK
AGAP3 B3GAT2 ANKRD31 ATP9B C7orf25 ATN1 APOBEC3F ATP6V1C2 ADRA1D CCDC38 AARS1 CATSPER2P1 C1orf198 ALG13 CDH11 CASP8AP2 RNF32-DT AQP11 ABR ADIPOR2 BUB1 BEND4 CDH15 ALDOA ASAP3
CDCP2 IHO1 ARFGAP3 ACTR5 CCDC51 AFAP1L1 ACAA2 BCL9L BACH2 ATP2B2 ACO2 CCDC86 BLVRA CCDC102B BARHL2 CCDC88C BRSK1 ATG16L2 CDCA2 C4orf33 BCKDHA ATG4B ARF1 CCDC74A AIP
CDKN2A-AS1 ADAMTS16 B3GNT4 CAMK2G CABLES2 ANKRD20A5P CARINH CC2D2B BTAF1 CD302 APOL1 ABCA5 ADAP2 CASC2 ATP8A2 PRMT2IP ATRIP ACCS CAPN10 INTS15 ATP5PD ADAMTS15 ARL1 CAV1 ABLIM3
C11orf68 RMP64 BCL6 CDKN2D ABHD11 CABYR IFTAP CDC42EP1 ALX1 CEP104 CCT6A2P POPDC1-AS1 SPMIP4 CDC20B CCNK CCBE1 BST1 AHNAK2 APLP1 CIROZ BHLHE22 CCNB2 ATG5 ARHGAP21 BCL9
CELSR2 ALDH1B1 CDK5RAP2 ANKRD37 LINC02872 CCDC112 BORCS7-ASMT KCNJ5-AS1 BMF CAP2 BUD31 CENPO KYAT3 ARHGEF10L BET1L DNAAF19 FAM241B ASB13 CCDC34 ASB9 CDK7 AMIGO3 ADORA2A-AS1 MCUB ARHGEF9
ADAMTS14 ANKRD29 ARSA BSN-DT ARHGAP42 ALS2CL C2CD3 ASB16-AS1 BCL7A CCNE2 ACSM3 ATXN7L3B APOBEC3B AEN CALM2 ARHGEF39 XTBD1 B3GALNT2 BFAR CBX3P2 ARHGAP12 BDH2 CBX7 BZW2 BUB1B
BASP1 CACNA2D1 ARMCX6 VPS35L ADCY9 CASP2 ATAD3A CBFA2T2 CALY ADD1 ALDH1L2 CCDC171 ADSL BOP1 ADGRF3 CD63 ATRAID ATXN7L1 UQCC6 EMSY ARHGAP23 QTGAL BCAP29 ARHGAP17 CD46
CADM4 ADRA2B AIM2 ATXN1L ADIRF ATP6V1E1 ATP5MF-PTCD1 ACTR8 LINC02913 CDC7 CENPS INSYN1 ASXL1 AGGF1 BBS2 ALDOC AP4B1 AKR7A3 CAPN5 CCDC89 CD44 ANKRD13B ANXA2R BARHL1 BCL2
ANP32E CALM1 AP5S1 C19orf25 ADAM11 CA11 ADNP ALDH1A3 ATP2A2 ABCC5 BYSL C1QL4 ABHD12 B3GAT1 CBX6 LIAT1 ADGRB3 ADORA2B CENPN C19orf53 BOK-AS1 ATP12A CANT1 TEDC1 C8orf58
BBS9 ARRB1 ACOT2 CDK2AP1 RAB5IF C9orf43 ATP5MG ALKBH7 CASP10 CDS2 CASK B3GNT2 ADCY5 CC2D1A RIMOC1 AHR CARD6 ASL ADAMTS17 ANP32A ACOT4 CDK15 ARSI CDON AATF
ANKRD12 NAXE ARHGAP44 CDIN1 ANXA6 ABHD17B BMPR1A ANO10 ANAPC15 AK7 AKAP10 BHMT2 FAAP24 CBX8 APEX1 C16orf86 ASCL2 DNAAF9 BTN3A2 ADAMTS5 HIKESHI ABCG4 CCDC59 ARMCX5-GPRASP2 CASC15
CENPC ACTN3 AP1G1 HDIP1 ARRDC3 CDK5RAP1 ATXN3 ALDH1A2 CD68 ADCY4 ARL2-SNX15 ATG7 BDNF-AS BNIP3L AQP3 CARS2 CDKN1C ACTB ANKRD35 ANKRD34B AP5Z1 DCPH1 CCDC177 CAMK1 ANAPC2
CEP162 AVL9 ATP6AP2 B4GALT1 ACOT9 AMDHD1 ASB1 YJU2B ARSG ALG12 APAF1 ATP5F1A ATP5F1C ABL2 CCDC110 CAMKV MRNIP ABCD1 C11orf87 AMIGO1 AVPR1B CENPF CASP7 BAG1 CDNF
ARMC5 ACOT13 CCDC6 CALCRL ARHGAP6 MOSMO C5orf63 FAM120A2P CDPF1 FAAP20 ADAM22 B4GALT4 APBA1 C9orf85 C4orf46 ALKBH5 GPAT3 ZNG1E DEMA1 AZIN1 ADGRL4 AKR1B1 CCDC163 C19orf47 ATG101
AHCYL1 CD83 ADAM12 CELSR3 CBX4 ADAT2 CACNA1E ARL5A CENATAC BMPER BRAF BAIAP2 ANKDD1A AGBL2 CACNA1S CFAP90 BCL6B ARHGAP4 CDK2 API5 AUNIP AGT BCL3 ANP32B CAGE1
ARL4A C11orf71 C1RL-AS1 APEH ARHGEF10 AVPR1A FAM241A APC2 BARD1 ARL4C ADIPOR1 CCDC32 CEBPD ABHD4 ABI3BP ABCB9 APPL1 B4GALNT2 CCDC126 ADGRA2 B9D1 BPNT1 TSLIG2 CDKN2AIP ADAM32
BTN3A3 BRF2 AGPAT1 BCL7B ABHD1 TMEM132E-DT ARMC9 AGO1 PAXX ABHD18 CDC123 ATP6AP1 CDKN2C CACNA1D AFMID ARHGEF26 COA8 AIF1L BET1 ACADL ACTR1B ARL8B CD40 CBARP B3GNT5
CCDC181 CCKBR AXIN2 ACTR6 CCSER2 CD109 CARHSP1 CASZ1 BCAT1 CELF1 ARHGAP20 SELENOH CEP135 CCT5 YJU2 ALG6 ATP2B4 CCDC9 BEAN1 CA12 BMPR1B CAMTA2 ANPEP C22orf39 ALX4
BLOC1S1 BTN2A2 ACACA CATSPERE BBOF1 ADAMTS9-AS2 BGN CCNF AKAP12 ATG9A CACNA2D3 CCNA2 ADAM10 AFF2 AGFG2 AGAP11 CDC42EP3 CAV2 ATG2B BAHCC1 ADGRG6 B3GALNT1 ARHGAP26 ADAM33 AFF1
ABCA3 ATG16L1 KICS2 BCL2L2 CCDC40 CEP164 ACLY CCDC152 C1orf122 MTRES1 ACTR10 ATP6V0D1 CCT4 CA8 CHCT1 CASD1 ANLN AGPS CAPRIN1 MEIOC ABCG2 CAPS2 C8orf33 ATP5F1B ACTN1
C1QTNF4 ZNG1C BCAP31 CDH13 ATG10 B2M ABCA17P CASKIN2 CCDC85A CBX1 CCDC74B ARHGAP19-SLIT1 ACTL6A ASF1A CDC16 TMEM268 C11orf58 BTN3A1 BANK1 KYAT1 ASAP1 COQ8B BRI3BP ARHGAP22 ARAF
ANKRD13A BKGD AKIRIN2 C18orf54 ACOX2 CDV3 ADI1 ADAMTSL1 BANP ASNS ATL2 CPAP BIRC3 C2orf15 CFAP119 BEX2 CDC14A ADPGK CDH18 ALDH7A1 BCDIN3D ANKRD27 ACHE CBX3 ADRA1B
ARGLU1 AP1S3 LINC02817 ANKAR BCAM B3GALT6 ATG12 ANKS1B CFAP298 ADRM1 ANKHD1 AIFM1 ARL6IP4 ATXN7L3 ACBD6 ACOT12 CCDC85B ARIH2 ARHGAP31 ATOX1 CFAP276 ANKRD52 CAPN15 ADARB1 NDUFAF8
CDCA5 APMAP APOA1 ACTN4 AARS2 CAD ANKRD36BP2 C1QL3 BCL10 CA2 CENPI CCDC81 CAMSAP2 CCDC69 CEP250 ATIC AHSP CDRT15P3 APOO ADGRE5 CFAP95 CCDC12 ACOX1 ANTXRL ANGPTL2
CARD8 ASCC1 ARFIP2 BDKRB2 BRD3 ARRDC1 C17orf100 BAG3 AMOTL1 CIMIP2C BCR ERG28 C1orf159 ARMH4 NOPCHAP1 ARHGDIA C4orf36 ADAMTS6 ASH2L ATM AHCY CD274 ANKRD46 CEMP1 AMER2
C16orf95 GPAT4 MYG1 AMDHD2 DORIP1 ADO C5orf52 B3GAT3 C10orf95 CCDC22 CCNJL ANAPC7 CEBPZ APH1A HPF1 ACBD4 C16orf46 ACTA2 AACS ARMC8 AHDC1 CDKN3 CAB39 ANKRD19P BICD2
BCL11A FIMP1 AKAP5 ADAMTS8 ABAT BCAR1 BOLA3-DT AK1 CCT6A CCDC170 BTG1 ARHGEF28 C22orf23 IRX2-DT CCDC169 CDKL2 CACNB3 AKAP9 CCDC9B ABCC10 AMZ2 ADGRV1 AMPH CATSPERT CCDC92
ADAM23 ATP5PO CYREN BOC ABRACL ADAM15 ATP5IF1 BCO2 QNG1 C1orf54 CDC25B ALG5 C14orf119 ARMC6 CCNB1 AAAS AP4E1 CD72 JHY ADAMTSL5 CDC26 ACBD7 RMC1 AP1S2 ARPIN
ACOX3 ATP6V1F ALDH3A2 BMP6 C12orf43 AIRIM ATP5F1E CENPK CDCA7L BAG4 ALG10B B4GALT5 CBR1 AKIRIN1 C1RL ARHGEF6 CENPQ ACSL4 AP3B1 ATG3 AADAT FIRRM BATF2 ATP6V1C1 ANXA5
AAK1 ADAM19 BMAL1 AFAP1L2 ARL5B ABHD17A CDK18 BICDL1 ARL9 CFAP184 CALR ATXN2 CCZ1 AKAP11 AGTRAP PGGHG ATF4 BEX4 BAIAP2L1 ATRN ANO3 CCNC ABCC6P1 ARHGAP24 ANGPTL4
MIX23 CAMKK1 BAD ALOX15P1 CCT2 CD58 ARFIP1 CARM1 ABHD13 CACNA1C BTBD2 FBXW10B BOLA3 CBS SLF1 CDKN1B CDK10 ADGRE2 CCDC127 CDK9 ABHD6 RLIG1 CACNA1A CBLN1 BROX
CCDC186 AHNAK CCDC15 ANGPT1 ALPK1 A4GALT C9orf40 ASPSCR1 TMEM121B ARAP1 ACADVL ADAMTS7 APOLD1 BMP3 ATE1 C6orf89 ABTB1 AP1M1 ACP6 BSND AMOTL2 ZNF22-AS1 ATP5MC2 AAGAB ATF3
MIR1915HG AK8 ALOXE3 CCDC28A ACTMAP CAMKMT ANKRD45 C6orf118 ABI2 APBA3 AGL AARSD1 ALG14 CENPL CFAP418 DRC2 GOLM2 ANKRD39 CD248 ATP11A ARMCX5 BICD1 BRWD1-AS1 PALM2AKAP2 ACOT8
CCDC150 DGLUCY BCL2A1 ANAPC5 ATL3 CD8A ANKS1A CDK20 CENPB CA5BP1 CCT8 CDC42BPG NOCT AIRE ABCA11P ARHGAP19 B4GALNT1 BAZ1A CABLES1 ARTN CACNG6 ATF2 ARHGEF16 ARID3A CAPZB
CDC23 BBIP1 BACE2 AMIGO2 C1orf53 ALDH6A1 ADAMTS9 BORA ADAMTS19 ARHGEF18 ASRGL1 BFSP1 ADK ADM2 ABCA7 BCL2L11 ANAPC10 BRPF3 ARID4B SVBP POPDC1 ADGB CCS CLMB CD160
ACAA1 ARHGEF26-AS1 ALDH18A1 C8orf44 C1orf74 AHCYL2 C3orf62 ARID1A BABAM1 AKR1B15 AVEN CCPG1
